Organism: Rattus norvegicus
Source: Rat Genome Database disease ontology annotations
Evidence codes: ISO sequence orthology

Genes annotated directly (1):
- Wnt10b (Wnt family member 10B): ISO from CTD; ISO from OMIM; ISO from ClinVar PMID:18515319

Disease: split hand-foot malformation 6
A split-hand/foot malformation that has material basis in homozygous mutation in the WNT10B gene on chromosome 12q13.
Identifier: DOID:0090026
Synonyms: Ectrodactyly, Autosomal Recessive; SHFM6
Parent terms: is a autosomal recessive disease; is a split hand-foot malformation
